# KLF15 (KLF transcription factor 15)

Organism: Homo sapiens
Source: ChEA3, GTEx co-expression library
Content: the 300 genes whose expression follows the factor's most closely across GTEx samples

Co-expressed genes (300):
AASS, ZBTB16, ADHFE1, TMEM192, SUN2, ZFAND5, FKBP5, KLF9, TOB2, FOXO3, FOXO1, SLC7A2, GCDH, TLE1, ARHGAP10, SAMHD1, ACADL, MMUT, SBDS, NFIC, HYKK, DBT, CALCOCO2, DMD, TMEM150A,
ERRFI1, KANSL1L, BCKDHB, PIK3R1, MOCS1, HIF3A, CDO1, PPM1B, TRERF1, ADI1, PRDX6, TSC22D3, TNS2, ZBTB8A, JADE1, CDC37L1, IMMP2L, LINC02242, PDK4, FIBIN, ALDH1L1, SORBS1, RNASE4, PPARA, USP53,
DIP2C, SLC25A38, FXYD1, PRDM11, SIX5, RWDD1, ZFHX3, RNF44, CLCC1, GTF2IRD2B, OSBPL9, PHYHD1, DAG1, MMGT1, GTPBP6, FIGN, ZHX3, PPP1CB, CCNB1IP1, CAPN7, TCEAL1, RCC2, GPN3, CAPZA1, DDX41,
SETMAR, SOX13, SH3BP1, SGCB, CCDC107, TNS1, LAMA2, ATOH8, ZNF747, ANAPC16, ZNF181, RAB11B-AS1, ZHX2, SATL1, ADH5, CMIP, COX11, MPDZ, SETD7, ZNF675, CSPG4, SMARCA4, FBXL3, TACC1, PTBP3,
CTF1, PXMP2, NADK2, ARRDC2, MEF2D, CNOT9, OTUB1, NEXN, DNAJC19, TRAPPC14, PRKAB2, STAMBPL1, IRS2, MTCP1, HADH, KLHL26, HYI, PLIN5, NKD1, SESN1, TCF20, ADAMTS9-AS2, CUL9, SERPING1, TBC1D17,
SBDSP1, RBPMS-AS1, KDM2B, CYP4B1, TONSL, KLHDC2, GALNT15, PCGF6, ZNF544, ALDH1L1-AS2, TOP6BL, TFDP1, MCCC1, EIF4EBP2, PLPBP, ACOT2, DHTKD1, CLMB, SLC19A2, TCEAL4, FERMT2, ZSCAN21, TATDN1, CASP2, TMTC1,
SMAD4, YWHAZ, CBS, ARHGEF26, BCAT2, PEX11A, PCDHB11, CFL1, MTHFD1, GTF2IRD2, SMIM19, VIT, GLUL, CDC7, ZNF296, ABCA6, DORIP1, ACOT1, DIAPH2, CYP2U1, USP46-DT, PROS1, LIG1, RAI2, FHL1,
KLHL21, UNC119, TOR1AIP1, ADCY9, SIVA1, RAB4A, MKLN1, ANKRD13A, FAM185A, PIK3CA, CRTC3, METTL5, ROCK2, GHR, PARD3B, ESD, PRKRA, ACSS3, PDZRN4, ANGPTL1, HOGA1, MAPK13, ZNF639, PAIP1, ARPC5L,
ITGA7, INSR, NECAP2, WBP4, PRELP, STXBP4, POLR3GL, SPSB1, GASK1A, RNF103, HIPK3, PIGP, ENY2, SFRP5, SYF2, RAMP2-AS1, PTPRG, RAB11A, B3GALNT2, JPT1, FAM20B, RHNO1, RDH14, ACKR2, DM1-AS,
LIFR-AS1, CDS1, MACROH2A1, ACAT1, PCDHB4, MAVS, SLC22A3, RBMS3, YPEL2, ANO6, GAS2, CRLF3, DDX19A, RNF32-DT, ZBTB10, HCP5, GPC4, MAP3K20, CZIB, BHMT2, KCTD18, NFE2L1, SESTD1, UCK1, ECHDC3,
ABCC9, SCMH1, ZDHHC4, MKLN1-AS, STX6, DGKA, TMEM220, AVEN, TBX15, NFU1, PCBD1, PLEKHF1, LMOD1, BTD, VEZF1, CDC42, CSK, LIMK2, COPZ2, COPS2, MPST, ALDH1L1-AS1, CORO2A, RMI2, SLC25A21-AS1,
CDC5L, GSS, ANKRD13D, PHYH, MAOA, ARHGAP27, RHEB, MARK2, UGGT2, NIT2, UFL1, ASCC1, TSTD2, FBXO17, MTUS1, SGCA, TMOD1, CLIC4, NUP50, GRK2, TMEM220-AS1, GALNT2, SPATS2, SORT1, C19orf12
